CDC25C
Homo sapiens, Harmonizome dataset Pathway Commons Protein-Protein Interactions

cell division cycle 25C. This gene is highly conserved during evolution and it plays a key role in the regulation of cell division. The encoded protein is a tyrosine phosphatase and belongs to the Cdc25 phosphatase family. It directs dephosphorylation of cyclin B-bound CDC2 and triggers entry into mitosis. It is also thought to suppress p53-induced growth arrest. Multiple alternatively spliced transcript variants of this gene have been described, however, the full-length nature of many of them is not known. [provided by RefSeq, Jul 2008] (NCBI Entrez Gene Database, 995)

Link: http://www.ncbi.nlm.nih.gov/gene/995
Set type: interacting protein
Association: protein-protein associations from low-throughput or high-throughput protein-protein interaction data
Measurement: association by data aggregation

Genes (259):
NCKAP1, LMO7, PKM, SAMD4B, GADD45G, PHLDB2, YWHAZ, SH3RF1, USP54, INPP5F, NEDD4, CAMKK1, ARF4, CAPZA2, DENND1A, GNB2, SERPINB5, SKP2, PPP1CA, RTKN, CA2, CCNA1, TJP1, PPFIBP1, CCDC6,
LCK, GADD45A, MAPK9, IDE, SSBP1, AAR2, EDC3, HDAC4, NSUN2, CDK16, KLC2, SVIL, MTMR12, CDK2, DDX6, SNRNP200, CHEK2, RAB11FIP1, MAST2, TP53, ARHGEF2, HDAC5, GBF1, SRC, PCNA,
HRAS, TRIM29, IQGAP1, RAF1, PKMYT1, ANAPC11, IRS2, SIPA1L3, ABLIM1, GNB1, MARK3, TBC1D22B, CDC27, MAPK3, KIF1B, SHROOM3, USP17L2, SPTBN2, ANAPC4, TBC1D22A, ESPL1, CDK5, SAMD4A, RPS6KA1, PPP2R5D,
TP53BP2, CCNA2, E2F4, CEP170B, RICTOR, RALGPS2, LIMA1, CSNK2A1, BRSK1, CPS1, CDC23, CCNB1, PUM1, CORO1C, PPP1R12A, DOCK11, SPECC1, STAM, YWHAH, LZTS1, CBL, TBC1D1, ZFP36L2, PFKFB2, GRIP1,
GARRE1, TBC1D4, NCKIPSD, SACK1B, PTPN13, CLASP2, REEP4, ZCCHC8, CHEK1, TPD52L1, STK3, NF1, EXO1, SIPA1L2, TTC28, BAIAP2, PRPF8, EZR, RAB11FIP2, MAPK8, KIF1C, NAV1, WEE1, LUZP1, SH3RF3,
BLTP3B, BRAF, CDKN1C, WNK1, BRSK2, YWHAB, EPB41L3, ANAPC7, PPM1H, MAPKAPK2, HNRNPA1, AMPD2, CDH1, PPIA, CDKN1B, CDC42EP1, ANXA8L1, HGS, SHKBP1, DDX5, CCNO, DENND4A, ANAPC1, MAPK1, KIF24,
RAPGEF6, ARAF, UBC, PGK1, SPRR2A, CKS2, EIF4A1, YWHAE, LARP1, PALM2AKAP2, DYNC1H1, RASAL2, PLK1, SPRR2B, SNRNP40, VIPAS39, ACTR3, GDI2, AGAP3, PLEKHA5, KIAA1671, AKT1S1, CYFIP2, MAP2K1, GIGYF1,
PPFIA1, DENND4C, CYLD, MTREX, PIK3C2A, SH3PXD2A, TYMP, USP8, FOLR1, GIGYF2, R3HDM2, GNAI2, MARK1, EFTUD2, SPRR2E, CDK17, NEXN, TSC2, GADD45B, PHGDH, SFN, PDLIM7, SORBS2, KSR1, PARD3,
CDK18, YWHAQ, HNRNPA1L2, GTSE1, VPS33B, ANXA8, NELFB, PKN1, NELFA, TBC1D5, ANKS1A, DMTN, GAPVD1, CDK1, BSG, MAP2K2, KIAA0930, ANXA4, R3HDM1, PLEKHA7, MARK2, GNB4, PLK3, MISP, HNRNPU,
SRGAP2, CLASP1, PAK4, MAPK14, TRIM32, SKP1, IRS4, CCNB2, MAP3K2, PPL, PIN1, PKP2, EIF4E2, SORBS1, MAD1L1, NADK, ANAPC2, WDR62, PARP8, PTPN14, BAD, DCAF7, YWHAG, PI4KB, CEP170,
TMOD3, FOXO3, TANC2, HDAC7, CKS1B, CRTC2, CRTC3, KLC4, CDS1
